Organism: Homo sapiens
Source: Probes & Drugs

Targets (14):
- CLK4 (CDC like kinase 4): inhibitor; biochemical pActivity 5.95
- CDK16 (cyclin dependent kinase 16): inhibitor; biochemical pActivity 6.26
- CDC7 (cell division cycle 7): inhibitor; biochemical pActivity 5.65
- CAMK1G (calcium/calmodulin dependent protein kinase IG): inhibitor; biochemical pActivity 5.92
- CDK1 (cyclin dependent kinase 1): biochemical pActivity 6.64
- CSNK2A2 (casein kinase 2 alpha 2): inhibitor; biochemical pActivity 5.91
- CSNK2A3 (casein kinase 2 alpha 3): inhibitor; biochemical pActivity 5.73
- CSNK2A1 (casein kinase 2 alpha 1): inhibitor; biochemical pActivity 5.73
- CLK2 (CDC like kinase 2): inhibitor; biochemical pActivity 5.94
- GSK3B (glycogen synthase kinase 3 beta): inhibitor; biochemical pActivity 5.81
- GSK3A (glycogen synthase kinase 3 alpha): inhibitor; biochemical pActivity 5.84
- CDKL5 (cyclin dependent kinase like 5): inhibitor; biochemical pActivity 5.7
- CDK2 (cyclin dependent kinase 2): inhibitor; biochemical pActivity 6.39
- ATM (ATM serine/threonine kinase): inhibitor; biochemical pActivity 6.63

Compound: GW290597X
